Organism: Drosophila melanogaster
Source: Gene Ontology annotations
Aspect: molecular function
Evidence codes: IBA biological aspect of ancestor; IDA direct assay; IMP mutant phenotype; ISS sequence or structural similarity

Genes annotated directly (2):
- slpr (slipper): enables, IDA PMID:12504027; IDA PMID:12676357; IBA; ISS PMID:11825878
- Tak1: enables, IMP PMID:14519762

GO term: JUN kinase kinase kinase activity
Catalysis of the reaction: JNKK + ATP = JNKK phosphate + ADP. This reaction is the phosphorylation and activation of JUN kinase kinases (JNKKs).
Identifier: GO:0004706
Synonyms: JNKKK
Parent terms: is a MAP kinase kinase kinase activity
